positive regulation of cholesterol metabolic process
Gallus gallus, Gene Ontology annotations

Any process that increases the rate, frequency, or extent of cholesterol metabolism, the chemical reactions and pathways involving cholesterol, cholest-5-en-3 beta-ol, the principal sterol of vertebrates and the precursor of many steroids, including bile acids and steroid hormones.

Identifier: GO:0090205
Parent terms: is a positive regulation of steroid metabolic process; is a positive regulation of small molecule metabolic process; is a regulation of cholesterol metabolic process
Regulates: positively regulates cholesterol metabolic process
Child terms with annotated genes: positive regulation of cholesterol biosynthetic process (10)
Aspect: biological process
Evidence codes: IEA electronic annotation

Genes annotated directly (1):
- APOA1 (apolipoprotein AI): involved in, IEA

Further genes annotated to more specific terms (10):
ABCG1, ABCG4, FGF1, GNAI1, MAPK3, MBTPS2, PAQR3, SCAP, SREBF1, SREBF2
